# MP_DECREASED_T_CELL_PROLIFERATION

Organism: Mus musculus
Source: MSigDB 2026.2.Mm, Mammalian Phenotype Ontology

reduction in the ability of a naive T cell population to undergo rapid expansion by cell division in response to stimuli

Members (160):
Trp53, Bhlhe41, Sell, Cd247, Itgam, Nup98, Rasgrp1, Lat, Stat6, Bhlhe40, Ptprc, Btla, Sh2d2a, Ackr4, Cadm1, Mapk14, Itgb2, Lrfn2, Pdcd1lg2, Il4ra, Prkch, Lepr, G6pc2, Plau, Ccdc88b,
Mapk8, Ighm, Stat5b, Zap70, Il2rg, Tyrobp, Bcl6b, Hr, Cd74, Cd5, Lck, Mmp19, Rac2, Tarm1, Skil, Ciita, Pgap3, Igha, Ccl5, Ube2n, Il10, Rag2, Bcl2l1, Fcer1g, Dclre1c,
Dbnl, Prkcq, Cd4, Bcl10, Ccr5, Ppp3cb, Il2, Hrh1, H2-DMa, Tespa1, Tnfsf13b, Tnfrsf13c, Nfat5, Carmil2, Clec4d, Cd48, Cd86, Dock8, Impdh1, Serpina3g, Ccnd3, Lif, Ptprcap, Il1r1, Cd2ap,
Ppp3ca, Il15ra, Irf4, Tnfsf14, Ptger4, Cd226, St3gal2, Bclaf1, Fyb1, Erap1, Crh, Nedd4, Cd28, Rcan1, Mapk3, Pik3cg, Ccr2, Malt1, Was, Cdk6, Vav1, Psmb10, Sucnr1, Ppm1d, Arhgef6,
Ephb6, Slfn2, Tusc2, Lep, Ksr1, Tnfsf4, Myc, Lig4, Nfkbia, Cd44, Diaph1, Nfkb1, Il2rb, Havcr2, Jak3, Tnfrsf4, Itk, Nckap1l, Itgal, Itgad, Lbr, Tnfrsf1b, Ahnak, Il23a, Ripk2,
Lcp2, Themis, Il21r, Prkce, Dusp10, Mapk9, Cd83, Map4k3, Coro1a, E2f1, Fyn, Rela, Skap1, Nfkbid, Rel, Relb, Wipf1, Lrrc8a, Snrnp40, Icos, Ly9, Card11, Rap1a, Cdkn1b, Pim2,
Prkdc, Selenok, Hcls1, Ikzf4, Terc, Stat5a, Rhoh, Sash3, Ptpn9, Ets1

Exact source: MP:0005095
